Gene list: Rectal Mucosa Donor 31 (part 1 of 2)
Species: Homo sapiens
Database: Harmonizome dataset Roadmap Epigenomics Cell and Tissue DNA Methylation Profiles
Set type: cell type or tissue
Association: gene-cell type or tissue associations by differential methylation of gene across cell types and tissues
Measurement: DNA methylation by bisulfite sequencing, MeDIP-seq, or MRE-seq

High dna methylation (1759):
MAP10, ACSS1, KNTC1, SMAD9, AGPAT3, GATM, RAPGEFL1, PDRG1, MBD3, CRLF3, CLIP4, HAPLN4, CENPP, NEFL, ABHD11, FBXO7, KCTD1, CRACDL, MSI1, CLDN18, NAT16, GDNF, LOXL3, TIA1, THEM6,
PCDHA13, ALPI, SOX11, BRAT1, TMEM26, IL13RA1, RAD52, ERN2, SNX17, ATPSCKMT, TCEAL7, TRPV3, CCN5, CITED2, KCNC4, LINC00472, NRG1, QPCTL, CYP2A6, BTBD10, GLUD1P3, DRC7, RAD51D, C1QL3, CNDP2,
GRIK1, NCOA4, TNK1, CHODL, RING1, PCDHA12, ALDH1L2, TBL1X, USP14, HOXC11, SMIM43, SIRAL2, FASTK, MUC12, ARHGAP4, AP3B2, MICU3, OTUD5, TOP3B, UBE2MP1, MIR4635, MICB, EEF2, TRHDE-AS1, GAD2,
FFAR4, ZNF578, ENOSF1, LINC00658, PRSS23, CMAHP, PCDH17, CREB3L1, GNB4, FGD1, FBXW5, THEMIS, PDPN, SCUBE2, CA4, SPMAP2L, ARPC5, KLK14, ITGA7, PCDHAC1, CATSPER2, VEGFC, MAP6D1, CRYBA2, LOC729506,
CCNA1, PDE10A, OLIG3, ASCC3, PGPEP1, LOC100287036, CCBE1, FENDRR, SEMA4C, HHIP-AS1, TACC1, LOC401242, PSCA, PP12613, ST8SIA3, SACK1F, ITIH6, COX8C, LOC283692, CRTAP, PIPSL, CALHM2, HP1BP3, PGBD5, LINC00261,
SCN1B, OCEL1, SPART-AS1, NETO2, SYT14, PCDHA11, PCYT1B, NOVA2, ARHGAP6, BCL11B, TRIM2, PTPN2, PCDHA10, ZNF862, SRD5A2, LRRC10B, ZNF786, DCAF4L1, STMP1, LOXL1, ONECUT1, THBD, OTOP1, MYO3A, LINC01600,
PDZRN4, HSBP1, TMEM86B, MID1, LOC100129534, FAM228B, ARG2, GJD2, SETDB1, TTC38, KCNA6, TDRD10, ANKRD35, TMSB15B, CACNA1F, CHCHD7, TSC22D3, SPIB, PCDHA8, SNX29, HELT, MAP9, PKDREJ, MED27, CYYR1,
MTFR2, CEACAM21, RNF112, YBX3P1, FUOM, SHISA9, WNT5A, HOXD12, FGD3, OPRK1, RPL10L, C1QL2, AOX1, MIR769, ARHGAP36, PCDHA9, SCML4, HBZ, ARL4C, TBC1D20, TECPR1, AMD1, PPP1CC, KCNC2, WNT3A,
TRIM29, TACC2, OCRL, IL36B, MPRIP, FGF20, TNFAIP3, FAM163A, NPTXR, TCAF1, TMEM150B, ARHGEF26, CLEC14A, APBB1IP, RAB39B, PMM1, BMP8A, CFAP65, PRAF2, ZNF776, ARRB1, HAS1, CNOT10, DBX2, CHRM2,
SNX12, GLUD2, RICTOR, HR, GPR6, FZD10, SERP2, DDX55, PHYHIPL, ACVR1C, ADGRG1, SMUG1, SEPTIN10, SALL4, FAM131C, ADCYAP1, TENT4A, METTL23, DYDC1, BNIP5, RPL39L, TCEAL3, NMBR, PLA2G3, SOD3,
PURB, SLC46A2, PINLYP, VPS26C, SYT2, GMIP, HKDC1, TFE3, STAP2, PRRX1, FAM167A, TAFAZZIN, GALNT15, CACNA1C, C11orf87, TEX9, LONP2, ONECUT3, FADS1, HEXIM1, CLEC4G, MESP2, TMEM200C, ZNF154, TACR3,
TSPAN7, THSD7B, PGM5, PGM5-AS1, ZNF768, MLNR, CCDC13, ESPL1, IRX1, ARHGAP40, ABHD12B, MPG, RSPO3, GID8, LRRC8E, CD247, CYBRD1, WDR86-AS1, IQCJ-SCHIP1, ACACA, ACSF2, WNT2, PRRG3, MC1R, CYTH1,
PEX5L, PSD, ST8SIA4, KLHL15, GALR1, TMEM185B, DLEU7, PLIN4, SRRM4, RCN1, RINL, SLC17A6, PCDHB1, FBXO45, SNAP25, PENK, SIRT3, LINC00917, KIAA1217, TULP2, H6PD, CLIP3, GPR139, PABPC5, NGF,
PHC2, ZNF630, RAX2, PPP2R5C, DDX19B, NKX2-4, IRAG1-AS1, SMPX, DNM1P46, FOXC2, BFAR, SYP, ZCCHC2, PROKR2, NR3C2, ABTB2, HSD17B14, GYG2, FGD6, GRM7, CRHBP, FBXO39, DCK, ZIC3, SLC12A5,
CCDC3, GRP, ATRX, DNMBP-AS1, PCDH10, KIRREL3-AS3, GPC4, ACSS3, GDF6, JMJD1C-AS1, FRZB, ZNF75D, SORBS2, SOX17, GPR39, HOOK3, ZNF334, TMEM41B, TFAP2C, NRP2, HOXC13, NPBWR1, ALPL, PCDHA7, CCDC152,
EOLA2, PORCN, KCNF1, KLK4, BCOR, PTK2, NHSL2, SLC20A1, CFHR4, HS3ST1, DLX6-AS1, CRTAC1, BTBD6, BIRC7, FGF18, GATAD2A, ACTL9, ANOS1, DLEU7-AS1, KLHL1, LOC729683, TEDC1, NEFM, RPS6KA2, FAM89A,
C1S, HEBP2, LAGE3, GRINA, EYA4, SMC1B, PPP1R3G, TBCEL, SUB1, GLDC, ZFHX4-AS1, NKX2-5, M1AP, LOC643387, LOC151174, WDR20, SLC30A4, HMGN2P46, TOMM40L, LY6H, H3-3A, RCBTB1, HMX1, LINC01551, LOC145783,
LIFR, LOC146513, HMBOX1, TBX4, FUS, LMX1A, HTR1B, ACTL6B, L3MBTL4, INTS6L, ZMYM3, CDKN1A, LOC389895, TLX2, HEXD, PIGA, SNORC, FBLL1, RSPO2, HM13, NUDT10, CD82, SCHIP1, LAMP5, ARMCX4,
ZNF879, UGT1A9, UGT1A8, UGT1A7, UGT1A6, UGT1A5, COL9A1, DBP, UGT1A4, USP39, UGT1A3, UGT1A10, VSX1, UGT1A1, ATP6V1B1, IRS2, E2F4, ZNF263, FRRS1L, TRPS1, COLGALT1, DKKL1, ANP32B, CNKSR2, GABRB3,
PRSS21, SIPA1L2, TMEM164, NELL1, TMEM38B, SAMD3, RUBCNL, CXCL5, GPR35, CACNA1C-IT3, PPP1R14B, WT1-AS, FBN2, WDR45, RBBP7, EXOSC6, HMGB3, BSX, PPP4R1, FAH, SLC25A53, PCSK1, CENPBD1P, DDX25, TAF8,
ARHGEF6, MYOD1, C1orf94, SHISAL2B, FERD3L, AVPR1A, DUOXA2, C20orf203, CD8A, EVL, GPR27, NDUFA8, HOXD3, GRIA2, GPR50, ZNF48, OAF, ACTG2, PAX1, POU4F3, SINHCAF, NPTX1, AKIP1, UBR2, KIRREL3,
SENP8, ST3GAL6, ADGRE5, ZNF124, ST6GALNAC5, CYP2F1, HERC5, SHH, PPP6R3, CCDC42, DOCK11, MGST2, TRPA1, STON2, RAB39A, DNAAF11, ASTL, ZNF671, SNX22, MCIDAS, FGF4, GLMP, TBX5, UNCX, THY1,
COPRS, LOC286189, FGF11, HYI, LCN8, HS3ST3B1, TPM2, HOXB7, CDIP1, CD72, KCNA7, SF1, DYRK1B, CAMKK1, SIDT2, CETP, SLC27A6, TPRA1, POU3F4, ZNF682, AMPD3, EEFSEC, SLC39A10, DCLRE1C, CALHM6,
SLC6A7, SOX3, TMEM14C, SP8, HSH2D, NXPH1, CUL7, NECAB1, CTNNA2, LYRM9, CCNJL, MGC72080, SPDYA, RPL36A-HNRNPH2, SPATA7, ZNF709, INSYN2A, JARID2, MKRN1, LHX3, FGF12, ZXDB, NOL3, APOA1, BCKDHB,
SLC24A2, PF4, SCGB3A1, SLC26A8, C2CD4D, LOC401296, B3GNT9, DAZAP1, FGF13, BACH1, APH1B, LOC554223, CFC1, SIX2, PAK3, KANK1, TTLL12, SERPIND1, HNRNPAB, ADRA2C, PPM1E, NYX, F7, DSC2, WNT16,
HHEX, CHST8, CREBRF, TRHDE, USP6, CORO1A, KLK8, NAP1L1, GATA3-AS1, LINC01547, SP6, SLC38A5, COL19A1, GPC3, GPR4, SSTR4, CAB39, HOXB4, PRKD1, EVPLL, TSR2, SKOR2, SYNPO2L, ZNF595, KCNE5,
CLDN11, AIRIM, FANCE, KLK9, FIBCD1, HAAO, BUD23, FOXR1, AKAIN1, ARAP3, CLIC4, MTMR6, MUC20, CDR2, APTX, LOC100132891, BEX5, YTHDF3, CACNG8, CHST2, FLRT2, PCBP1, ST3GAL6-AS1, CWC25, ARL16,
ACSM5, MTMR1, TLCD1, AMER3, GDNF-AS1, DHX40, ASIC3, BLM, SERTAD3, PIP5K1A, EXOC3L4, C20orf96, RALY, FLJ13224, CSNK1G1, EIF5, LUZP1, TMEM230, SERPINH1, FOXF2, GPCPD1, PRXL2C, DDX17, ISOC2, SYNGAP1,
LHX8, ZNF790, GRIA3, SLC35A2, TBXT, AKR1B15, MAGED4B, LOC646762, NNAT, HDAC9, ADGRG6, CADM3, PGR, MST1, PRR19, HTR1E, IL17REL, CITED1, KIAA2013, ZIC1, ASIC2, PLSCR1, GSX1, CAMTA1, TMEM106C,
SEC22C, RASGRP1, ZNF700, EBF2, SH2D4B, PKNOX2, RILP, UROS, LRRN4, ITGAM, PAQR9, LRRC37BP1, MARVELD1, FBXL12, GRM1, CCDC134, ZNF808, ZBTB16, RIMS3, SRD5A1, TMEM134, LOC643923, LRRC8A, SNAP25-AS1, EML6,
ANKRD30BP3, MCFD2, INA, SLC17A3, IRX2-DT, CHPF, ENPP6, FOXE1, TFAP2A, FGF7P3, ASCL4, LOC440311, MIR4656, MIF, GAB3, SMIM45, VAX2, ISM2, ZNF75A, XK, LINC00221, DAB1, PARM1, C1GALT1C1, RGS10,
TTC27, ATG4A, PSMD10, CHST7, KRTAP5-AS1, SRPX, RNF207, AIFM1, ZMAT1, KCNIP2, METTL9, SUSD3, TTC39C, METTL24, CENPVL1, MEIS1-AS3, ANP32A, AQP2, BABAM2, RENBP, LOC100652758, SLITRK4, WNT6, NKX2-6, SSTR1,
RTL6, NKX6-2, MYPOP, SLCO5A1, KIF26A, SRCIN1, NTM, HS6ST2, TP53BP1, GPKOW, ATP8A2, NGEF, LOC220729, ESCO1, TSPAN9, NKX3-2, NAP1L6P, TOMM7, HCFC2, BLCAP, NR2E3, TESMIN, SPTBN1, PCDHA6, SLC6A2,
TIGD7, FRY, BBS4, TIMM8A, SMYD4, HERC2, HCG4, DPYSL2, LOC100289656, USP3, LOC642852, MIR9-3, PABIR3, GRIPAP1, VAPA, CLEC2L, RMI2, FOXL1, STYXL2, BPI, SPATA18, SEC14L5, NKX1-2, OLIG2, ZNF99,
LRRC71, CNTN1, ALG13, PPIE, UPF3B, LIN28A, DENND6B, RAD9A, TRIP6, ATXN8OS, LOC100507424, INO80D, RAD23B, COL4A5, NOP53, SLC25A16, IRX4, TMSB4X, TVP23C, LOC63930, SEPTIN1, REEP3, LRRC3, LHFPL3, GSC2,
SERPINA10, GABPB1, PIK3CD-AS1, GABPB1-IT1, BHLHE23, GABPB1-AS1, CCNI, VEGFA, ZNF605, FZD10-AS1, NBPF8, TAL1, ZFP42, SSTR2, SYNGR3, DEPTOR, PIF1, NR0B1, IFT172, NECTIN4, PEG10, IGFBP1, CHAD, SNRNP35, SDF2L1,
MIR5095, KBTBD11, NFIX, FGF14, POTEF, HOXD4, CTSZ, FBXO17, FIZ1, ARFGAP1, FES, PTHLH, EEF1A2, TOR2A, ELK2AP, PCDHA5, NQO2, MEIS3, GATA5, LOC554249, SHANK1, VSIG8, GPS1, LMBR1L, DENND4A,
LOC148696, FURIN, NAP1L3, NEUROG3, TMEM50B, CLDN23, SEC61A2, REV1, SLC25A5-AS1, DUOX2, TESK1, EMC4, PTH2R, GPR62, MTMR9, CNTNAP1, PIK3C2B, MAGT1, CREB5, ANKRD16, UVRAG, LRIT1, FCRL5, SLC7A14, TJP1,
MTHFD2L, BEND4, WRNIP1, PPP6C, UBTD1, TRIM60, ECHDC3, ELAVL3, MEPCE, CPOX, ACSF3, PAX9, FLJ37035, RNF152, SLC35F1, SARM1, SHROOM1, ZFP82, DUOX1, PCDHAC2, MEST, APOO, IL20RB, NKIRAS2, GRM3,
MAPKAPK5-AS1, MAPKAPK5, CD99L2, NCDN, WBP2NL, PTGES3L, PTGES3L-AARSD1, ZIM3, TRIM22, CCDC13-AS1, CDKN2A, SPACA7, TCHP, AP4E1, ERF, RPUSD4, CTF1, MOK, PHOX2B, NPW, SIRAL1, STAU2, NME4, HES3, SOWAHD,
HNRNPH2, KLF8, KAT7, FAM107B, GRHL3, FAM162B, RNASET2, TMEM62, HSD17B10, PITPNM1, HOXB5, TMEM190, MAMLD1, PGRMC1, DMTN, LPIN1, CCNE2, TMX2-CTNND1, CCNDBP1, PTGES3, OTP, PASD1, AR, IREB2, OTUB1,
MEIOB, PAX8, PTH2, NLK, IFRD1, BAG6, CD79B, LOC100131635, MCF2, ZEB1, PRX, WNT10A, KCNMB3, USP41P, ELL2, LRRC2, UCHL3, PABPC1L, NDUFV2, IWS1, DOCK10, ZNF300, CNST, RGS20, MAGIX,
LEFTY2, PTPN3, CRIPTO, TNFRSF6B, TLL1, ARL5C, RARRES1, DOC2B, MNX1, ARMCX5, TEKT3, DRD5, S100B, DKC1, ZNF844, GLA, SYT5, NOTO, CD70, ATP6AP1, CDH18, GPR32, NHS, MAGEE1, OAZ2,
ZNF582, OSBPL6, AQP4, MB21D2, LAYN, SDCBP2, SEZ6L, PIMREG, FAM110A, SLC4A4, SYNJ2BP-COX16, PPFIA4, KCNH7, ANKRD34C, BCL6, TEKT4P2, FIGNL2, USP44, GRIN3A, KCTD12, MED15, KCNA3, CDKN2B, SLC52A3, PHF13,
CASP9, SLC12A8, PISD, POU6F1, FIS1, MEIG1, MRPS25, SDR16C5, MFF, OTUD1, B3GALT5, ARID1B, TNRC18P1, VEZF1, USH1C, POMGNT1, ZNF629, MCHR2, MPP1, PTCH2, CYTH4, MARCHF9, PAMR1, ERBB4, RIIAD1,
TYW1, FHOD1, CCDC102B, SPAG1, IVNS1ABP, RAB33A, CPLANE1, ZNF766, ANPEP, BAG4, MEN1, C2CD2L, ZNF718, HSD11B1L, DHODH, PVALB, TAPBP, AAGAB, TGFBR3, PTGR3, SLITRK1, MED13, GART, GAP43, SCPEP1,
VPS13A, RFK, CHEK2P2, DNAJB2, FEZF1, MIR202, PCDH19, PIBF1, FAM78B, ZNF182, ARX, BANK1, BAG1, CA8, SIAH3, NEDD1, FRAS1, GAB4, MSN, PKLR, PHF6, BTBD3, SP5, ACAD9, CNRIP1,
LINC00662, NPAS4, ARF5, ESR1, IRF4, SNHG12, MTAP, UBAP1L, AMMECR1, CCDC120, BBS1, GSAP, GON4L, LTF, MTNR1B, DISP3, PIGS, SOX12, PNMA3, PAX6, CSMD2, ALPK2, RBMX2, ACHE, INTS6,
DGKK, PEX6, MAGEA5P, SST, ZNF32, RTL8B, SRRM2, EDNRB, C14orf180, PPA2, C1QL1, HOXB-AS3, H2BC14, DACT3, TMEM183A, MAP7D3, BASP1, RAB9A, FICD, LCN9, POPDC1, H2BC12, PLEKHM1, ANKRD26P3, GAPDH,
ARHGEF19, SFRP2, RAD21L1, LOC339166, PYDC1, RAB34, EXOSC10, PON2, WDFY4, FGF8, NRXN2, NEUROG2, ISYNA1, RASAL1, VPS36, DACH2, EN1, FZD8, KCNH2, SPAG6, MIR3615, LHX1, NTMT1, SV2C, CHRM1,
DMRT1, ESYT3, TMEM277P, MSC, FGF5, CC2D1B, LIN28B-AS1, SNAP91, TMEM91, SNCAIP, GFRA3, SH3BP5, PALM2AKAP2, FMR1, IER5, PRNP, KCNC3, RELN, FNDC5, HTR5A, CD1D, STX7, MCHR1, STARD8, ADAM10,
ARHGEF9, MSRB3, HARS2, TMEM17, USP31, KIAA0930, RIMKLA, LOC100335030, DNAAF8, PLCD1, TMPRSS7, CDKN2B-AS1, SH3GL3, WDR44, HOXB9, PSMC5, NR2F1-AS1, HOXC6, UTF1, MYADM, SLITRK5, SLC25A5, CAHM, HOXC5, FBXO11,
LYPD1, CAPS2, COMP, ZSCAN1, MID2, WDR1, ILDR2, SMARCA2, BEX2, TIMM17B, MLLT6, RHOBTB3, SLC7A8, AUH, PCOLCE2, LOC574538, SP140, CYP1B1, TRPC5, YWHAB, RAX, SLC25A14, CFAP95, SLC9C1, CCDC34,
TBX20, SDC1, F12, FAM225B, LRAT, H3C11, MAML1, CANX, RNF151, CHIT1, ZNF644, TTL, CXCL12, CDC14B, UBQLN2, CCDC81, EMD, LOC100190940, ANKRD13B, NFATC2, PRKCG, SSX2IP, RCBTB2, ABRAXAS2, ZNFX1,
ZFAS1, HYAL2, FOXE3, FLYWCH2, SETMAR, MIR412, CEP135, GNG12-AS1, MYF6, RBM44, LSMEM2, IFRD2, LOC100506844, INSM2, RASSF1, CNNM2, TNFRSF21, ZNF724, PSMA7, PEX26, KCNJ13, GIGYF2, SPMIP4, RASSF5, EVX1,
COPA, CROCCP3, DCUN1D4, NCKAP5L, EPS8, SLC25A43, HOATZ, ATP7A, QKI, LOC643355, CHUK, IGBP1, PPM1N, ENKD1, GSDMD, RCN3, ROBO3, CAPZA2, RAP2C, LRP1B, MMGT1, TSPAN6, ONECUT2, RAP1B, DOC2GP,
DMAC2L, WRAP53, LOC728637, ZBTB26, TMEM150C, SLC5A2, TBX18, RRP1B, PPT2-EGFL8, ZFP64, NFE2, LBH, VDAC1, RNF103, PRR23A, TMLHE, ZCCHC18, ARHGEF4, KPTN, TNK2, FEZF2, SGMS2, EPS8L1, PAPOLB, ATF1,
CNTN2, SORBS1, PRDM6, ADAMTSL4, CUL4B, TCF15, PPP4R2, MAP3K6, RBM3, SCML1, EIF4ENIF1, NANOGNB, HLA-DPB2, VSIG10, SLC5A7, DPPA4, BBC3, RNF150, OTX1, PCDH8, TTC7A, MAML3, DIS3L, PRR22, PLA2G4B,
TRA, TRD, GPC5, CRISPLD2, ZDHHC15, DMBT1, CBLN2, NKX2-2, MT1L, MT1M, ANAPC1P1, C3, BRCC3, ABCB7, LRGUK, CRYL1, HMX2, NELFCD, MIR4497, NPHS2, JDP2, RAB3A, QRICH2, NEUROG1, BEX1,
ZNF800, MIR548N, MRPL16, MIR3678, LINC00333, LRMDA, FAM78A, LMO2, GTPBP3, LANCL3, CCT5, USP51, STOX2, TCEAL1, FTCDNL1, CORT, CENPS-CORT, TRPM6, RASSF2, ANKRD45, MVB12B, TCEAL2, KIF21A, EGR4, NDUFA1,
RNF5, CFAP90, TBK1, LINC00629, FAM76B, SELENOT, DNAI3, TXNL4B, SAPCD2, MIR193A, ZNF256, LIN7B, LOC101054525, FMR1-AS1, ZFP28, FHIP1A, PRUNE2, SNX10, UQCRHL, ZAR1L, LYAR, SGPP1, SLC27A3, HOXC4, RPL36A,
GAS1, SLC22A3, EBP, METAP1D, ACSL3, LMCD1-AS1, CCND3, KLHL13, PROSER1, MAP1S, PARP4, F2, ZNF138, JAK2, QRFPR, UBA1, FUT2BP, LINC00693, KCTD6, FAM131A, MAP1B, TRAC, CXXC5, MAGED4, TAB3,
ZNF32-AS3, BTG3, CNKSR3, PMEPA1, HYLS1, IPCEF1, RASSF8, RASSF8-AS1, GNA15, DCST2, MT1A, SLITRK2, KRT18, MIR193B, PIAS3, XKR5, NCOA6, CLPP, LRRC37A2, TCF25, OGFRL1, NMNAT2, ARL17A, GRM2, NEURL1B,
R3HDM2, PRPS1, HMGCLL1, CACNA1A, UBE2A, SPACA3, LAMP2, PLPP3, MIR4469, MAFG, FANK1, CMC4, MTCP1, PIR-FIGF, CLPSL2, SPATA2L, PIR, PRKAG2-AS1, FAM131B, DRC1, SYT10, ZBED3, FABP6, ZNF876P, C6orf141,
CLCN5, ACADSB, CELF1, FBXO41, EPHX3, NKX6-1, BCL9L, RNF182, RBM25, RGS12, PMS2CL, LILRA6, SFTA3, PYGO2, TSPAN11, LOC283914, C22orf15, PPFIBP1, GHDC, SOS2, SLC26A2, AP3M2, DIAPH1, GSPT2, SCMH1
